Disease: lissencephaly 8
Species: Xenopus laevis
Database: Alliance of Genome Resources disease annotations
Description: A lissencephaly characterized by delayed psychomotor development, intellectual disability with poor or absent speech, early-onset refractory seizures, and hypotonia that has material basis in homozygous or compound heterozygous mutation in the TMTC3 gene on chromosome 12q21.32.
Identifier: DOID:0112233
Synonyms: LIS8; TMTC3-RELATED CONDITION
Parent terms: is a lissencephaly; is a autosomal recessive disease
Evidence codes: IEA electronic annotation

Associated genes (1):
- tmtc3.L (transmembrane and tetratricopeptide repeat containing 3 L homeolog): implicated via orthology, IEA based on TMTC3 (Hsa)
